negative regulation of ERAD pathway
Gallus gallus, Gene Ontology annotations

Any process that stops, prevents or reduces the frequency, rate or extent of ERAD pathway.

Identifier: GO:1904293
Synonyms: down regulation of endoplasmic reticulum-associated degradation; down regulation of ERAD pathway; down-regulation of endoplasmic reticulum-associated degradation; down-regulation of ERAD pathway; downregulation of endoplasmic reticulum-associated degradation; downregulation of ERAD pathway
Parent terms: is a negative regulation of proteasomal protein catabolic process; is a negative regulation of response to endoplasmic reticulum stress; is a regulation of ERAD pathway
Regulates: negatively regulates ERAD pathway
Aspect: biological process
Evidence codes: IBA biological aspect of ancestor; IEA electronic annotation

Genes annotated directly (4):
- AQP11 (aquaporin 11): involved in, IEA
- UBXN2A (UBX domain protein 2A): involved in, IBA; IEA
- USP14 (ubiquitin specific peptidase 14): involved in, IBA; IEA
- USP25 (ubiquitin specific peptidase 25): involved in, IEA
